syndromic X-linked intellectual disability
Rattus norvegicus, Rat Genome Database disease ontology annotations

A syndromic intellectual disability characterized by an X-linked inheritance pattern.

Identifier: DOID:0060309
Synonyms: syndromic X-linked mental retardation
Parent terms: is a syndromic intellectual disability; is a X-Linked Intellectual Developmental Disorders
Child terms with annotated genes: Arts syndrome (2); Borjeson-Forssman-Lehmann syndrome (1); Armfield syndrome (1); Renpenning syndrome (1); syndromic X-linked intellectual disability Lubs type (1); syndromic X-linked intellectual disability 5 (2); MEHMO syndrome (1); syndromic X-linked intellectual disability Snyder type (1); Prieto syndrome (1); syndromic X-linked intellectual disability Hedera type (2); syndromic X-linked intellectual disability Najm type (1); syndromic X-linked intellectual disability Claes-Jensen type (3); syndromic X-linked intellectual disability type 10 (1); syndromic X-linked intellectual disability Turner type (4); syndromic X-linked intellectual disability Siderius type (1); Wilson-Turner syndrome (2); Wieacker-Wolff syndrome (1); corpus callosum agenesis-intellectual disability-coloboma-micrognathia syndrome (1); syndromic X-linked intellectual disability 34 (1); syndromic X-linked intellectual disability Nascimento type (1); syndromic X-linked intellectual disability 14 (1); syndromic X-linked intellectual disability Cabezas type (1); syndromic X-linked intellectual disability 94 (1); syndromic X-linked intellectual disability Raymond type (2); Christianson syndrome (9); syndromic X-linked intellectual disability Shashi type (2); X-linked intellectual disability-psychosis-macroorchidism syndrome (3); X-linked intellectual disability-cardiomegaly-congestive heart failure syndrome (1); female-restricted Wieacker-Wolff syndrome (1); syndromic X-linked intellectual disability Pilorge type (1); syndromic X-linked intellectual developmental disorder Bain type (1); X-linked neurodevelopmental disorder with poor or absent speech and behavioral abnormalities (1); syndromic X-linked intellectual developmental disorder, Snijders Blok type (2); syndromic X-linked mental retardation 35 (1); syndromic X-linked mental retardation Hough type (1); Billuart-type X-linked syndromic intellectual developmental disorder (1); X-linked intellectual disability-hypotonic facies syndrome-1 (2); X-linked intellectual developmental disorder 109 (1); syndromic X-linked intellectual disorder Lujan-Fryns-type (1); X-linked mental retardation Gustavson type (1); Basilicata-Akhtar syndrome (1); Van Esch-O'Driscoll syndrome (1); Paganini-Miozzo syndrome (1); X-linked intellectual developmental disorder 108 (2); Mullegama-Klein-Martinez syndrome (1); female-restricted syndromic X-linked intellectual disability 99 (1); Tonne-Kalscheuer syndrome (1); X-linked intellectual disability-short stature-overweight syndrome (1); Raynaud-Claes syndrome (1); Stocco Dos Santos type X-linked intellectual disability (1); Partington syndrome (1); X-linked Aarskog syndrome (1); X-Linked Intellectual Developmental Disorder 110 (1); syndromic X-linked intellectual disability 33 (1); INTELLECTUAL DEVELOPMENTAL DISORDER, X-LINKED, SYNDROMIC, HACKMANN-DI DONATO TYPE (1); syndromic X-linked intellectual developmental disorder 37 (1); X-Linked Intellectual Developmental Disorder 113 (1); X-Linked Intellectual Developmental Disorder 112 (1)
Evidence codes: ISO sequence orthology; ISS sequence or structural similarity

Genes annotated directly (5):
- Cask (calcium/calmodulin dependent serine protein kinase): ISO from ClinVar PMID:22452838
- Kdm5c (lysine demethylase 5C): ISO from ClinVar PMID:28492532
- Arx (aristaless related homeobox): ISS from MouseDO
- Ddx3x (DEAD-box helicase 3, X-linked): ISO from ClinVar PMID:25741868
- Ap1s2 (adaptor related protein complex 1 subunit sigma 2): ISO from ClinVar

Further genes annotated to more specific terms (63):
Rmnd1, Slc9a6, Huwe1, Atrx, Pitx2, Zdhhc9, Pqbp1, Cstf2, Sms, Hivep2, Rpl10, Thoc2, Satb2, Pola1, Gria3, Cul4b, Usp9x, Taf1, Camta1, Clcn4, Fam50a, Wnk3, Iqsec2, Zfx, Stag2,
Nphp1, Hs6st2, Upf3b, Igbp1, Med12, Cdkl5, Msl3, Clic2, Hsd17b10, Aff2, Nono, Smarce1, Sptan1, Eif2s3, Rlim, Ctcf, Fgd1, Zc4h2, Shroom4, Cnksr2, Glra2, Hnrnph2, Slc9a7, Phf6, Nkap,
Zmym3, Hdac8, Kif1a, Atp6ap2, Rbmx, Prps1, Ophn1, Mecp2, Las1l, Ube2a, Phf8, Ski, Fgf13
